warfarin sensitivity
Homo sapiens, DISEASES (Jensen lab), knowledge channel; confidence from 1 to 5

An inherited metabolic disorder that is characterized by a low tolerance for the drug warfarin.

Identifier: DOID:0080666
Synonyms: coumarin sensitivity
Parent terms: is a autosomal dominant disease; is a inherited metabolic disorder

Genes annotated directly: confidence 5, MedlinePlus (5):
CYP2C9, CYP4F2, F9, GGCX, VKORC1
